Organism: Mus musculus
Source: Gene Ontology annotations
Aspect: molecular function
Evidence codes: IEA electronic annotation; ISO sequence orthology

Genes annotated directly (1):
- Mus81: enables, IEA; ISO

GO term: 3'-flap endonuclease activity
Catalysis of the cleavage of a 3' flap structure in DNA, but not other DNA structures; processes the 3' ends of Okazaki fragments in lagging strand DNA synthesis.
Identifier: GO:0048257
Synonyms: 3' flap endonuclease activity
Parent terms: is a DNA endonuclease activity, producing 3'-phosphomonoesters; is a flap endonuclease activity
